Organism: Mus musculus
Source: miEAA, miRWalk GO mature

microRNAs (9):
- mmu-let-7b-5p
- mmu-miR-124-3p
- mmu-miR-15a-5p
- mmu-miR-298-5p
- mmu-miR-30e-5p
- mmu-miR-324-3p
- mmu-miR-340-5p
- mmu-miR-351-5p
- mmu-miR-541-5p

microRNA set: GO0044257 cellular protein catabolic process
